GO term: positive regulation of mitochondrial fission
Species: Rattus norvegicus
Database: Gene Ontology annotations
Description: Any process that increases the rate, frequency or extent of mitochondrial fission. Mitochondrial fission is the division of a mitochondrion within a cell to form two or more separate mitochondrial compartments.
Identifier: GO:0090141
Synonyms: positive regulation of mitochondrial division
Parent terms: is a positive regulation of organelle organization; is a positive regulation of developmental process; is a regulation of mitochondrial fission
Regulates: positively regulates mitochondrial fission
Aspect: biological process
Evidence codes: IBA biological aspect of ancestor; IEA electronic annotation; IMP mutant phenotype; ISO sequence orthology; ISS sequence or structural similarity

Genes annotated directly (14):
- Aurka (aurora kinase A): involved in, ISO
- Fis1 (fission, mitochondrial 1): involved in, IMP PMID:15979461; IMP PMID:17443673
- Mul1 (mitochondrial E3 ubiquitin protein ligase 1): involved in, IBA; IEA; ISO
- Vps35 (VPS35 retromer complex component): involved in, ISO
- Pgam5 (PGAM family member 5, mitochondrial serine/threonine protein phosphatase): involved in, IBA
- Mff (mitochondrial fission factor): involved in, IMP PMID:23867156; IBA
- Dnm1l (dynamin 1-like): involved in, IMP PMID:17443673; IEA; ISO
- Pink1 (PTEN induced kinase 1): involved in, IMP PMID:21613270; IBA
- Prkn (parkin RBR E3 ubiquitin protein ligase): involved in, ISS
- Irgm (immunity-related GTPase M): involved in, ISO
- Ralbp1 (ralA binding protein 1): involved in, ISS; ISO
- Mief2 (mitochondrial elongation factor 2): involved in, IBA; IEA; ISO
- Mief1 (mitochondrial elongation factor 1): involved in, ISS; IBA; ISO
- Rala (RAS like proto-oncogene A): involved in, ISS; IEA; ISO

Genes annotated directly: involved in, IEA; ISO (5):
Bnip3, Marchf5, Mcu, Miso1, Spire1

Genes annotated directly: acts upstream of or within, ISO (4):
- Dcn (decorin)
- Ddhd1 (DDHD domain containing 1)
- Ddhd2 (DDHD domain containing 2)
- Kdr (kinase insert domain receptor)
